# enophthalmos

Organism: Mus musculus (genes given as human orthologs)
Source: Harmonizome dataset MPO Gene-Phenotype Associations
Set type: phenotype
Association: gene-phenotype associations from phenotyping studies of knockout mice
Measurement: association by various assays depending on phenotype

Genes (7):
PITX2, MKS1, SLC39A13, INHBA, COL2A1, L1CAM, DST

Link: http://www.informatics.jax.org/searches/Phat.cgi?id=MP:0006198
